Organism: Bos taurus
Source: Gene Ontology annotations
Aspect: cellular component
Evidence codes: IEA electronic annotation

Genes annotated directly: part of, IEA (5):
- SCLT1 (sodium channel and clathrin linker 1)
- CEP83 (centrosomal protein 83)
- CEP164 (centrosomal protein 164)
- FBF1 (Fas binding factor 1)
- CEP89 (centrosomal protein 89)

GO term: ciliary transition fiber
A nine-bladed, propeller-like protein complex that links the distal end of the basal body and the cilium to the plasma membrane. Functions in protein sorting and gating (i.e. active and passive transport of proteins in and out of the cilium).
Identifier: GO:0097539
Synonyms: cilial transition fiber; cilial transition fibre; ciliary transition fibre; cilium transition fiber; cilium transition fibre
Parent terms: is a intracellular protein-containing complex; part of cilium
